Organism: Homo sapiens
Source: Enrichr library ClinVar 2025
Set type: genes associated with a disease
Resource: https://www.ncbi.nlm.nih.gov/clinvar/

Genes (16):
ADD3, ALDH3A2, BRCA2, CLCN1, F8, GNB1, KANK1, NKX2-6, PROC, RNASEH2B, SETX, SMARCA4, SPAST, TTF2, TUBA1A, TUBB4A

Set: CEREBRAL PALSY
